Gene list: Zinc finger, RING-type
Species: Homo sapiens
Database: Harmonizome dataset InterPro Predicted Protein Domain Annotations
Link: https://www.ebi.ac.uk/interpro/entry/IPR001841
Set type: protein domain
Association: protein-protein domain associations by sequence similarity to domain signatures
Measurement: association by computational motif search

Genes (311):
RNF170, MIB2, SCAF11, CBLL1, TRIM24, RNF115, TRIM64, ANAPC11, TRAF2, RSPRY1, RNF38, MIB1, SYVN1, CBLB, MID1, TRIM2, NSD2, UNK, DPF2, RC3H1, TRIM5, RNF215, RNF166, TRIM49B, TRIM26,
RNF13, RAD18, RNF183, RFPL4A, MAP3K1, TRIM69, CHFR, TRAF3, RNF7, TRIM8, RNF157, RNF113B, RNF112, NSD1, RNF103, TRIM31, RNF207, MDM2, SYTL4, VPS41, NSMCE1, TRIM43B, BRAP, TRIM77, TRIM37,
CGRRF1, RNF168, BAZ1A, TRIM55, ZFPL1, LNX1, RNFT2, RBCK1, KMT2C, RNF180, RNF41, BIRC3, RNF20, CBLC, MYCBP2, PCGF3, RNF212, AMFR, RNF39, ARK2C, TRIM67, PDZRN3, RFPL3, LONRF3, DTX3L,
RNF182, RLIM, ZSWIM2, PCGF5, TRIM50, RNF10, CBLL2, RNF167, ZNF598, RNF113A, TRIM38, TRAIP, PML, RNF144B, RNF31, RNF122, TRIM39, NFX1, RNF125, MYLIP, TRIM15, TRIM58, PJA2, NSD3, RNF8,
TRIM45, RNF149, RNF121, RNF222, HLTF, TRIM74, SH3RF1, LOC101930235, RAPSN, PHRF1, RUFY1, TRIM33, TRIM10, TRAF7, RNF169, RNF152, ARIH1, MGRN1, CHD3, TRIML1, RNF25, SH3RF3, CUL9, RFPL1, COP1,
LTN1, TRAF4, DCST1, TRIM4, DPF3, PJA1, RNF24, TRIM47, MEX3A, RNF145, RNF128, RNF220, NEURL3, UBOX5, NEURL1, ZNRF1, RNFT1, OBI1, TRIM34, PEX2, LNX2, RNF141, ZNRF2, TRIM46, RNF14,
TRIM68, RNF32, RNF212B, TRIM7, TRIM51, RNF148, TRIM64B, RFPL4B, TRIM54, BFAR, DZIP3, DTX1, TRIM32, RNF139, G2E3, NHLRC1, TRIM52, SH3RF2, RNF213, PHF7, MNAT1, MID2, RNF186, BIRC7, LRSAM1,
RNF111, RNF11, RNF146, TRIM11, TRIM62, TRIM49C, BIRC8, PEX12, TRIM22, RNF150, PHF21A, RNF130, UNKL, RFPL4AL1, RNF187, NFXL1, RNF2, TRIM35, RNF223, RNF43, TRAF6, VPS8, KMT2D, TRIM61, LOC646862,
LONRF2, RNF138, COMMD3-BMI1, CCNB1IP1, ZMYND11, TRIM17, XIAP, KAT6A, TRIM65, RING1, UHRF2, RFWD3, PCGF1, UHRF1, RNF181, TRAF5, RCHY1, TRIM27, TRIM41, RNF214, SIAH2, BAZ1B, RNF5, TRIM43, RNF175,
RNF135, BRCA1, RFPL2, TRIM9, TOPORS, RNF208, RNF126, TRIM60, RNF224, SHPRH, CHD4, DTX2, MEX3B, TRIM59, FANCL, TRIM13, TRIM73, TRIM42, RNF44, MKRN1, ANKIB1, RNF4, RNF114, RNF133, DTX3,
SIAH1, ZFYVE19, ATRX, DTX4, TRIM21, RNF17, RNF34, PDZRN4, BARD1, TRIM72, MEX3C, DPF1, MEX3D, PCGF2, TRIM48, RNF19B, CHD5, ARIH2, RNF123, RFFL, PEX10, BIRC2, RNF19A, TRIM23, TRIM36,
MKRN2, TRIM56, TRIM6, RAG1, RNF6, NEURL1B, RNF144A, RNF26, TRIM40, RC3H2, MDM4, TRIM28, MSL2, RNF40, TTC3, ZNRF4, CBL, RNF185, VPS11, RNF217, TRIM63, RBX1, UBR2, LONRF1, DEF8,
TRIM71, CNOT4, ZNRF3, RNF151, TRIM49, TRIM25, RBBP6, PCGF6, MUL1, TRIM3, MKRN3
